Organism: Mus musculus (genes given as human orthologs)
Source: Harmonizome dataset Allen Brain Atlas Adult Mouse Brain Tissue Gene Expression Profiles
Set type: tissue
Association: gene-tissue associations by differential expression of gene across tissues
Measurement: gene expression by in situ hybridization

High expression (251):
BTN2A2, RLN1, DSG4, FFAR3, UGDH, PSD4, AGXT2, ZNF606, DIP2C, RFX6, BCL10, LSG1, PCGF5, CXCL6, SPO11, ADRA2B, SERPINI2, DNAAF19, YWHAG, GSTCD, ZNF726, SREK1, REG1B, ZNF205, TNF,
ADGB, IFT43, SLCO4C1, FCRL1, PAX3, SP1, DDX31, TMPRSS3, IGBP1, GTSF1, CDH24, FXYD3, CFAP96, ZNF226, COLEC10, LAPTM5, PPIE, RPL27, NUDT13, SYS1, UBQLNL, MARCHF11, TBC1D22A, ST3GAL6, C2orf81,
NAGLU, COL16A1, BTBD16, USH2A, KRTDAP, TST, STK32B, B3GAT3, CLCF1, IFT122, HOATZ, SLC25A42, LYG2, CD2, SHE, BBS10, SCRT2, GPR160, F2RL2, PDE6C, ZNF560, CDC23, SARS2, PIK3R6, AJUBA,
ST18, MTHFD1, CCDC169-SOHLH2, RASSF1, LRR1, MZT1, MFSD1, HTR4, DDX41, ABCC4, PDS5A, CHORDC1, SLC24A1, KRT5, ACSS1, NLRC5, SLC5A12, OR6N1, MDH1B, RAB11A, RELCH, ZNF175, SLC15A4, CHRNA3, FBXO47,
KRT81, OPLAH, ZNF799, GJD3, PPP2R3A, BPIFA3, ZNF496, TTN, DDX28, NRN1L, LMTK3, RXRG, ESRRB, GHRL, IL10, OR2B11, GPR55, VWA3B, SLC25A34, NDUFS3, TRIM55, SSTR1, JADE3, RASL10A, PLB1,
GPBP1, DPT, NFKB2, WDR26, TTC4, MIB2, MYO15A, NRIP2, WWTR1, MAU2, CYP7B1, TTPA, ELP1, PDE6B, ZNF566, PAPLN, KCNJ11, SNX13, EFCAB7, MIA, PIGL, INVS, TMEM107, PRSS41, MKRN2OS,
NSUN7, PPP1R27, MECP2, CTSA, UBQLN2, TTC16, JAG1, C4orf46, NBAS, SLC25A43, NPR2, COL15A1, PLAU, TRNT1, KIZ, LCT, GMNC, SPEF2, ZBTB10, APOLD1, MROH6, ALDH5A1, DCAF13, HP, TCEANC,
MCM6, SPINK1, TRPC6, GFRA4, PKIB, TIMM23, DRD3, TTC36, VGLL2, HEPACAM2, SPACA9, CACHD1, TBC1D21, RENBP, GALNT14, EPHA10, ZNF467, ARSJ, OR1N2, TTC29, SPRY4, ZNF23, C19orf18, KCNK15, KIAA0232,
RNF141, TNFAIP6, PATE2, HTR2C, PDCD1LG2, TDO2, TM4SF1, EPHA8, LEFTY2, SHPRH, FGF21, RBM6, YWHAE, FHAD1, C11orf91, NR2C2, CARMIL1, EQTN, PRC1, DSP, VCF1, MAGEB5, ARID1B, VPS45, SLFN12L,
AKNAD1, NSF, OR10A2, BZW1, DUS3L, SLC13A2, NTAQ1, SLC67A1, PRSS45P, PLIN1, FPGT, METTL15, TCF7L2, NXT2, PIGH, TAF1A, CRYGD, ONECUT1, SERPINA10, PPP1R3B, PIGY, DNAJA3, LYST, POFUT1, GLP1R,
SLC4A7

Low expression (231):
ZRANB3 TIMD4 SLC45A2 BTN1A1 SLC46A1 CDCP2 NUAK1 FGF6 KCNV1 CRP ACADSB CREB3L3 GSDMA FBP2 MZF1 NBEAL2 OR11L1 PRDX4 OR13A1 F2 CCR9 ZNF446 CENPH RNF222 NIPSNAP3A
F9 HYAL3 OTOL1 TCL1A PAFAH2 GNMT CPXCR1 CNTD1 TAP2 PCDHA6 CLDN6 NME8 CHST6 NXNL2 ADAM2 IL7 ATP6V1B1 GMDS NLRC3 BRPF3 MEPE XKR7 TMUB1 ZCCHC4 CCL22
PLCE1 UNC119B MED22 TM6SF1 KCNQ4 ANTXRL CLIC5 NIBAN1 HAO1 GABRA6 ADH7 JAML SDCBP2 TRMT10A ZBTB44 NFIL3 DCBLD1 ARHGAP25 COL4A4 INTS9 MSGN1 KMO CD320 SLC35F6 HEXD
NLRP3 MUCL3 IL17F SERPINA5 TLR1 SPATA31G1 RBM44 EPX NLRP10 IL17B PKP3 MS4A6A PROCR NSMCE1 GASK1B SMYD1 AGRP FNDC3B MMP3 BCORL1 CDC37 CEP152 TRIM27 FOXA3 MORC4
FAM76B CCN5 SPTLC3 CHD1 MRPS12 HTR3B HSPB2 NCAPG IAPP CEP70 ABHD2 SLC16A8 KRT7 ZDHHC13 LDOC1 STON2 JMJD4 GJB5 ATP6V0A4 DSCAM PLA2G2C TMEM117 PLBD1 MUC13 UGT1A1
MCRS1 TAS2R42 MYL2 DERA CENPQ ALDH1L2 TNFRSF8 B3GNT4 GPAM NRAS CD19 INHBC WDSUB1 SRPX KRT24 PPM1D ANKRD22 BCHE PGR MOV10L1 ADM DKKL1 RNF7 URB2 GCK
RAB2B SP7 AOAH C1orf56 FBXO17 DMRT3 CREB3L2 GFUS TLR5 FIGNL1 B3GNT8 HOXA6 PGM2 EPB41L5 MRC2 TRDMT1 CHRM4 HOXA7 WNT4 ARPC2 IPMK GLMP FBLN5 ZNF580 TMEM101
TXN KPLCE GGT6 ACYP1 RCC1L TSTD1 FBN2 BNIP1 FGF19 COL7A1 PTPRT TSPAN31 CXCR5 CDCA2 SLA LCK ACADS KNL1 TSSK3 IL1R2 MARVELD3 METRNL BUB1 ANKRD35 RRH
ACOT8 SLC67A2 CFAP119 LGALS3 TMEM69 P4HA2 ZNF691 DOCK5 MYBPC2 CFAP20 ANXA4 LARP1 FBXO16 MMP20 ACSM5 AGPS MRGPRE CFAP68 NFU1 STIL GCNT1 AIMP2 CETN1 KDF1 EPB42
NEGR1 BCL7C STEAP1 NTN1 TAS2R7 CXCL16

Set: intermediate stratum of CoPL
